Organism: Bos taurus
Source: Gene Ontology annotations
Aspect: molecular function
Evidence codes: IBA biological aspect of ancestor; IEA electronic annotation; ISS sequence or structural similarity

Genes annotated directly (1):
- MROH1 (maestro heat like repeat family member 1): enables, ISS; IEA

Genes annotated directly: enables, IBA (6):
- DEFB121 (defensin beta 121)
- A0A3Q1LVU4
- DEFB123 (defensin beta 123)
- A0A3Q1LMI6
- DEFB122 (beta-defensin 122)
- A0A3Q1LUH5

GO term: membrane destabilizing activity
Binding to a membrane and increasing its permeability. This may lead to cell membrane lysis and cell content release.
Identifier: GO:0140912
Parent terms: is a molecular_function
